Organism: Homo sapiens
Source: Probes & Drugs

Targets (8):
- ADRA1A (adrenoceptor alpha 1A): agonist; biochemical pActivity 4.52
- HTR2A (5-hydroxytryptamine receptor 2A): cellular pActivity 4.46
- DRD2 (dopamine receptor D2): agonist
- ADRB1 (adrenoceptor beta 1): biochemical pActivity 4.84
- MIF (macrophage migration inhibitory factor): biochemical pActivity 4.06
- ADRA1B (adrenoceptor alpha 1B): agonist; drug target
- ADRA1D (adrenoceptor alpha 1D): agonist; drug target
- HTR2B (5-hydroxytryptamine receptor 2B): cellular pActivity 5.03

Compound: metaraminol
